Organism: Homo sapiens
Source: Enrichr library Rummagene transcription factors
Set type: gene sets mined from supplementary tables of open-access papers
Resource: https://rummagene.com/

Genes (99):
- MYO1G (myosin IG)
- PROSER1 (proline and serine rich 1)
- USP31 (ubiquitin specific peptidase 31)
- P4HB (prolyl 4-hydroxylase subunit beta)
- PTPN2 (protein tyrosine phosphatase non-receptor type 2)
- AGPAT4 (1-acylglycerol-3-phosphate O-acyltransferase 4)
- PTPN9 (protein tyrosine phosphatase non-receptor type 9)
- TIPARP (TCDD inducible poly(ADP-ribose) polymerase)
- DHX29 (DExH-box helicase 29)
- LUZP1 (leucine zipper protein 1)
- GPR137B (G protein-coupled receptor 137B)
- ECPAS (Ecm29 proteasome adaptor and scaffold)
- AGPS (alkylglycerone phosphate synthase)
- KIF13B (kinesin family member 13B)
- CLINT1 (clathrin interactor 1)
- ZMAT3 (zinc finger matrin-type 3)
- LRP12 (LDL receptor related protein 12)
- PRNP (prion protein (Kanno blood group))
- SCP2 (sterol carrier protein 2)
- PIGT (phosphatidylinositol glycan anchor biosynthesis class T)
- RSU1 (Ras suppressor protein 1)
- UBQLN1 (ubiquilin 1)
- SNX12 (sorting nexin 12)
- CAPN2 (calpain 2)
- NDST2 (N-deacetylase and N-sulfotransferase 2)
- ZNF25 (zinc finger protein 25)
- WWC2 (WW and C2 domain containing 2)
- PDE4A (phosphodiesterase 4A)
- DPP3 (dipeptidyl peptidase 3)
- EEIG2 (EEIG family member 2)
- ANO8 (anoctamin 8)
- SUSD1 (sushi domain containing 1)
- DLC1 (DLC1 Rho GTPase activating protein)
- KCNAB2 (potassium voltage-gated channel subfamily A regulatory beta subunit 2)
- SLC10A7 (solute carrier family 10 member 7)
- SFMBT2 (Scm like with four mbt domains 2)
- SAR1B (secretion associated Ras related GTPase 1B)
- HIVEP3 (HIVEP zinc finger 3)
- MTDH (metadherin)
- VPS54 (VPS54 subunit of GARP complex)
- UPP1 (uridine phosphorylase 1)
- STARD4 (StAR related lipid transfer domain containing 4)
- LTB4R2 (leukotriene B4 receptor 2)
- BPNT2 (3'(2'), 5'-bisphosphate nucleotidase 2)
- ARHGAP21 (Rho GTPase activating protein 21)
- EIF3A (eukaryotic translation initiation factor 3 subunit A)
- RDX (radixin)
- UBE2F (ubiquitin conjugating enzyme E2 F (putative))
- SLC9A6 (solute carrier family 9 member A6)
- CPT1A (carnitine palmitoyltransferase 1A)
- FBXW2 (F-box and WD repeat domain containing 2)
- SLC26A6 (solute carrier family 26 member 6)
- RNF168 (ring finger protein 168)
- XPNPEP1 (X-prolyl aminopeptidase 1)
- FAM89A (family with sequence similarity 89 member A)
- GLG1 (golgi glycoprotein 1)
- TSPAN17 (tetraspanin 17)
- HAVCR2 (hepatitis A virus cellular receptor 2)
- TRIM3 (tripartite motif containing 3)
- XBP1 (X-box binding protein 1)
- STT3B (STT3 oligosaccharyltransferase complex catalytic subunit B)
- GANAB (glucosidase II alpha subunit)
- SLC11A2 (solute carrier family 11 member 2)
- TRAM1 (translocation associated membrane protein 1)
- LDHA (lactate dehydrogenase A)
- TMEM87A (transmembrane protein 87A)
- SCCPDH (saccharopine dehydrogenase (putative))
- KPNA3 (karyopherin subunit alpha 3)
- ZDHHC20 (zDHHC palmitoyltransferase 20)
- RUNX1 (RUNX family transcription factor 1)
- PTPN11 (protein tyrosine phosphatase non-receptor type 11)
- FLNA (filamin A)
- SNTB1 (syntrophin beta 1)
- ITGAV (integrin subunit alpha V)
- PDIA3 (protein disulfide isomerase family A member 3)
- PIK3R2 (phosphoinositide-3-kinase regulatory subunit 2)
- SEC61A1 (SEC61 translocon subunit alpha 1)
- RTCA (RNA 3'-terminal phosphate cyclase)
- UBE3C (ubiquitin protein ligase E3C)
- LNPK (lunapark, ER junction formation factor)
- ATP2A2 (ATPase sarcoplasmic/endoplasmic reticulum Ca2+ transporting 2)
- CSRP1 (cysteine and glycine rich protein 1)
- SEC24A (SEC24 homolog A, COPII component)
- PTGER2 (prostaglandin E receptor 2)
- IL33R (interleukin 33 receptor)
- MAST2 (microtubule associated serine/threonine kinase 2)
- ARHGAP18 (Rho GTPase activating protein 18)
- SFXN3 (sideroflexin 3)
- RPS6KC1 (ribosomal protein S6 kinase C1)
- CALU (calumenin)
- SPCS3 (signal peptidase complex subunit 3)
- PALLD (palladin, cytoskeletal associated protein)
- GALNT2 (polypeptide N-acetylgalactosaminyltransferase 2)
- PGPEP1 (pyroglutamyl-peptidase I)
- SGSH (N-sulfoglucosamine sulfohydrolase)
- FNIP2 (folliculin interacting protein 2)
- PRKAR2A (protein kinase cAMP-dependent type II regulatory subunit alpha)
- ETFDH (electron transfer flavoprotein dehydrogenase)
- STIMATE (STIM activating enhancer)

Set: PMC4580625-pone.0138726.s006.xlsx-Immune Molecular modules-RUNX1 Mod RUNX1
Study: PMC4580625
